PMC3198933__F1
Homo sapiens, Harmonizome dataset PFOCR Pathway Figure Associations 2023

Toll-like receptor (TLR) signaling (Pathway Figure Optical Character Recognition, )

Study: PMC3198933
Link: https://pfocr.wikipathways.org/figures/PMC3198933__F1.html
Set type: pathway

Genes (16):
- MAL (mal, T cell differentiation protein (MAL blood group))
- TLR7 (toll like receptor 7)
- MYD88 (MYD88 innate immune signal transduction adaptor)
- TNF (tumor necrosis factor)
- TLR2 (toll like receptor 2)
- TBK1 (TANK binding kinase 1)
- TLR1 (toll like receptor 1)
- TLR4 (toll like receptor 4)
- TLR9 (toll like receptor 9)
- TLR8 (toll like receptor 8)
- IRF5 (interferon regulatory factor 5)
- TLR5 (toll like receptor 5)
- TRAF6 (TNF receptor associated factor 6)
- TLR3 (toll like receptor 3)
- TLR6 (toll like receptor 6)
- IRF3 (interferon regulatory factor 3)
